Organism: Homo sapiens
Source: miEAA, miRTarBase mature

microRNAs (2):
hsa-miR-148b-3p hsa-miR-548b-3p

microRNA set: COX7A2
